# Dowling-Degos disease

Organism: Homo sapiens
Source: Enrichr library Rare Diseases GeneRIF ARCHS4 Predictions
Set type: genes associated with a disease
Resource: https://www.ncbi.nlm.nih.gov/gene/about-generif

Genes (200):
ABCA12, ABCE1, ACLY, ACTN1, ACTN4, ADAM15, ADAM9, ADGRF4, AHCY, AHNAK2, AJUBA, ANLN, ANXA2, ANXA8, ANXA8L1, AREG, ARTN, ASCC3, BCAR3, BNC1, BZW1, C1orf116, C22orf23, CALML3, CALR,
CALU, CANX, CAPN1, CAPNS2, CAV1, CBLC, CCT5, CCT6A, CD109, CDCP1, CDH3, CERS3, CLCA2, CLDN1, CLTB, CNOT12, COL17A1, COL7A1, CPA4, CRYBG2, CSE1L, CTNNA1, CTNNB1, CWH43, DCBLD1,
DDX21, DMKN, DSC2, DSC3, DSG2, DSG3, DSP, DUOXA1, DUSP7, EIF2S1, EIF4G1, EPHA2, EPRS1, ETF1, EXT2, F3, FAT2, FERMT1, FGFBP1, FLNB, FZD6, G3BP1, GALNT2, GALNT3, GIPC1,
GJB2, GJB3, GJB4, GJB5, GJB6, GNG12, GPR87, GRHL3, HAS3, HDLBP, HEATR1, HR, HSPD1, IARS2, IFFO2, IGFL3, IL20RB, IPO7, IRF6, IRX4, ITGA2, ITGA3, ITGA6, ITGB1, ITGB4,
ITGB6, ITPR3, IVL, JUP, KCTD11, KIRREL1, KLK5, KLK7, KRT14, KRT16, KRT17, KRT5, KRT6A, KRT6B, KRT6C, KRT75, LAD1, LAMA3, LAMB3, LAMC2, LGALS7, LGALS7B, LIMA1, LRRC59, LRRC8A,
LYPD3, MICALL1, MMP10, MRPS12, MYO1B, MYOF, NECTIN1, NIBAN2, NOL6, NRG1, NT5E, OSMR, PDIA3, PDIA4, PDIA6, PERP, PKM, PKP1, PKP3, PLP2, PNLIPRP3, PSMD2, PTGFRN, PTHLH, PTPRK,
RAD23B, RAET1G, RARG, RHOD, RPN1, S100A14, S100A16, SACK1B, SACK1G, SACK1H, SBSN, SDC1, SDC4, SEC61A1, SEMA3C, SEMA3F, SEPTIN10, SERINC2, SERPINB13, SERPINB5, SFN, SH2D5, SHC1, SLC20A1, SLC38A2,
SLC7A1, SLC7A5, SNX33, SOWAHC, SSR3, STT3A, SURF4, TACSTD2, TARS1, TGFA, TGM1, TINAGL1, TM9SF3, TMED2, TNFRSF12A, TNS4, TP63, TRIM29, TRIP6, TUBB6, TWF1, UBE3C, VCP, ZDHHC5, ZMPSTE24
